# TG(18:1(9Z)/20:3n6/22:1(13Z))

Organism: Homo sapiens
Source: Harmonizome dataset HMDB Metabolites of Enzymes
Set type: metabolite
Association: protein-metabolite associations by manual literature curation
Measurement: association by literature curation

Genes (34):
- PNLIPRP2 (pancreatic lipase related protein 2 (gene/pseudogene))
- APOB (apolipoprotein B)
- LIPE (lipase E, hormone sensitive type)
- CPT1A (carnitine palmitoyltransferase 1A)
- MOGAT1 (monoacylglycerol O-acyltransferase 1)
- CD36 (CD36 molecule (CD36 blood group))
- MOGAT3 (monoacylglycerol O-acyltransferase 3)
- LIPC (lipase C, hepatic type)
- MOGAT2 (monoacylglycerol O-acyltransferase 2)
- DGAT1 (diacylglycerol O-acyltransferase 1)
- SLC27A1 (solute carrier family 27 member 1)
- APOA5 (apolipoprotein A5)
- DGAT2 (diacylglycerol O-acyltransferase 2)
- APOA1 (apolipoprotein A1)
- PNLIPRP1 (pancreatic lipase related protein 1)
- PLB1 (phospholipase B1)
- CPT1B (carnitine palmitoyltransferase 1B)
- LIPG (lipase G, endothelial type)
- CPT2 (carnitine palmitoyltransferase 2)
- MGLL (monoglyceride lipase)
- MTTP (microsomal triglyceride transfer protein)
- CETP (cholesteryl ester transfer protein)
- APOE (apolipoprotein E)
- APOC3 (apolipoprotein C3)
- LPL (lipoprotein lipase)
- LIPA (lipase A, lysosomal acid type)
- CEL (carboxyl ester lipase)
- P4HB (prolyl 4-hydroxylase subunit beta)
- CES1 (carboxylesterase 1)
- APOA4 (apolipoprotein A4)
- PNPLA3 (patatin like domain 3, 1-acylglycerol-3-phosphate O-acyltransferase)
- PNPLA4 (patatin like domain 4, phospholipase and triacylglycerol lipase)
- LIPF (lipase F, gastric type)
- PNLIP (pancreatic lipase)

Link: http://www.hmdb.ca/metabolites/HMDB50064
